Organism: Arabidopsis thaliana
Source: Plant Cistrome DAP-seq (O'Malley et al. 2016) (part 2 of 3)
Assay: DAP-seq on native, methylated leaf genomic DNA
Peaks: 27922
Target rule: peak summit from 1,000 bp upstream to 200 bp downstream of the gene start

Genes with a peak near their start, continued:
MIR169g, AT4G09060, AT3G16930, PTB2, AT1G54445, CML37, ROPGEF4, CSLA14, ATK3, IQD1, AT1G77992, AT1G30700, CPI1, AT5G13310, AGL6, AT1G36050, DRP4C, AT1G58310, AT1G33790, AT1G26799, AT3G50720, AT1G06450, AT5G39520, AT5G25040, AT5G41810,
PHT1;3, AT2G30700, AT4G15242, PUB9, AT3G06105, AT5G27238, AT5G42504, GLDP1, AT1G79100, AT4G19530, AT3G24690, AT3G46800, HA4, AT4G02830, AT4G11870, CLPP6, UGT76C2, PUM7, ALDH10A8, AT5G43455, AT5G23110, AT2G45460, AGC2-1, NET1A, AT1G51520,
AT4G05553, AT4G01400, AT2G18890, UBP15, AT1G66780, AT1G48195, TES, AT1G14330, CYP702A5, AT5G46010, LEP, AT3G53470, AT2G30990, BAT1, PP5.2, AT5G05910, CML38, AT2G47280, EDA24, DCP2, AT3G12840, AT4G32100, AT5G37150, AT4G10500, AT1G52100,
AT3G30430, AT3G49810, AT1G70860, AT4G30240, AT5G06560, AT3G50020, AT3G15240, AT1G16640, AT3G01300, AT3G05410, AT4G26940, AT1G70150, AT3G47380, AT5G37130, AT2G15345, PP2-A3, AT2G19530, ATERDJ3B, AT5G67630, AT4G01280, AT2G22345, AT3G57960, AT5G48605, AT4G15050, AT1G13830,
HAF2, EC1.5, AT5G44710, AT3G45480, GAUT11, CYP97A3, AT4G33120, AT5G05350, FBS1, AT5G24260, AT5G55856, AT5G64420, ZF3, AT3G53950, AT5G40595, AT2G42030, TKPR2, AT5G17110, AT5G67265, BON2, MYB89, AT2G02630, AT1G03890, AT3G22240, AT2G25185,
AT3G14185, AT5G17720, AT2G46140, AT5G11310, AT5G43670, AT5G62360, AT5G26970, AT5G01712, AT1G75800, AT3G29785, HIR1, AT4G30350, AT3G43220, ARF13, LCR46, FUG1, RTFL2, MIR164c, AT1G44890, AT2G37050, emb1273, AT5G18065, GH3.17, AT5G58000, AT5G15270,
AT2G17500, AT3G05525, AT1G51980, BOP1, PFL, AT4G39820, AT3G20460, FSD2, AT2G25690, HB22, AT1G60545, AT2G16930, AT5G52280, AT3G25660, AT1G61900, RHS18, AAE3, AT2G23672, RR23, AT4G01780, AT1G73470, PSAK, AT5G51380, LHT1, AT3G13160,
AT1G26460, AT3G32180, AT5G37540, AT5G45840, AT1G01073, NAC019, AT5G21950, AT4G15640, TPPD, AT1G44830, AT4G01575, AT5G25970, AT2G32870, AT4G09930, AT5G61835, AT3G07760, AT5G28050, GUT2, ATTPS6, AT1G57565, CSLB02, CKX7, AT5G28288, AT4G31410, AT5G44680,
AT1G67720, FUT3, AT3G27880, AT1G66245, SMT1, DIR5, PMT5, AT3G12100, AT2G33830, AT1G24140, AT4G20450, F8H, AT1G20970, AT4G10490, AT4G22640, AT4G34588, AT1G32337, AT4G13730, AT4G15080, AT4G36580, ADS1, AT1G60890, BIP2, AT5G53500, MPK7,
PGSIP5, AT5G51340, AT2G04540, AT4G36105, AT1G55050, AT5G19240, AT4G29680, AT1G79910, AT5G07860, VCL1, AT5G43820, CYP71B36, AT5G07152, AT5G50020, SEC, AT1G65342, AT3G04854, AT4G22000, RPE, TDR1, AT3G54925, AT5G41300, AT1G73480, AT1G24130, AT3G59020,
AT1G76190, AT1G05270, AT3G19950, AT5G59650, AT5G18245, FLA15, AT3G14250, AT3G17550, AT3G22845, AT1G02260, AT1G30920, AT2G46360, AT3G55573, CIA2, EMB2271, AT2G40745, PRSL1, AT3G57460, RHM1, RHA3B, AT1G78720, SCO1, AT5G19580, AT5G55056, AT5G40600,
AT1G59570, AT3G23940, AT4G08028, AT3G10720, AT4G29790, ESB1, AT3G13950, RHA1, AT1G51830, AT1G23150, BRCA2(IV), NRAMP1, AT5G01790, AT5G12890, CDEF1, ML3, AT3G46990, AT2G23690, AT1G21010, AT5G50220, AT2G17540, AT5G38760, AT1G10900, AT3G23310, CYP705A12,
AT1G65920, MIR822, AT1G14770, XK-2, AT4G13040, AT3G24420, AT1G03830, AT2G40390, AT2G30230, EMB3113, AT2G01540, RLP42, TBP2, NAC038, CYP78A8, AT4G39020, QUL1, AT1G02290, AT1G75280, AT2G03300, ATG8G, AT5G39900, AT5G06480, AT1G51870, AT5G41590,
AT4G32950, AT1G07170, AT4G05040, CPSRP54, ACX1, AT2G24755, AT3G25805, AT4G37710, NIP7;1, RAP2.9, MIR156e, AT5G17700, AT1G49490, AT5G62110, AT5G45580, AT3G54070, AT5G54320, ERD10, AT3G52990, AT5G43000, AT5G46040, AT2G35080, AT5G61997, ELF4-L2, AT4G17453,
PRS, ZFP5, ALAAT2, IAA11, EMB2763, AT1G73320, AT3G50651, AT3G10770, AT5G61680, BCAT4, AT3G43970, PRMT6, LCR35, AT1G03230, AT3G26890, AT5G23930, AT5G10980, ASHH1, MKS1, AT3G04250, CPK25, EER5, AT4G35850, AT5G40030, SAM1,
AT1G73950, AT5G19540, HMT3, AT2G14510, AT2G34340, TBL11, AT5G55350, ATERDJ2A, AT5G55180, AT1G14550, USPL1, DUF5, MFP2, AT3G59470, AT2G38070, STOP1, AT2G47880, RPA1A, IAA6, AT1G44180, AT3G24506, AT2G46930, AT1G09440, RBK2, AT2G04920,
AT1G22040, CID4, AT1G78030, AT4G24710, AT3G03370, HA11, EARLI1, AT1G14600, AT1G70100, CKL2, AT4G30230, AT5G43190, AT3G28900, ARABIDILLO-2, AT3G11380, ERL1, NIG, AT2G13623, ERF2, PATL2, PAB7, NUDX1, VHA-A2, AT3G43890, bHLH093,
AT1G19025, ATNTT2, HAL3A, MSL10, AT1G12170, AT5G56350, AT1G61240, NOI, AT3G43550, EXPA16, AT5G41765, AT5G66817, AT3G21770, AT5G35680, KT1, AT3G03680, TSM1, AT2G25920, AT2G03250, AT3G61930, RABA2b, RH20, ILR1, AT3G29305, AT5G23900,
AT5G50880, IBM1, LSH6, BGLU28, MORF3, TBL10, AT1G62730, LETM2, AT1G61688, AT4G16430, AT5G52050, AT2G24340, GASA5, PG1, PP2-A15, KNAT2, IQD13, AT3G29740, AT2G05220, AT1G66430, AT2G38920, CYP96A9, AT1G24145, AT3G51390, SCAMP5,
BBX28, AT5G44770, PSS1, CER3, AT5G54130, TSC10A, AT1G77650, AT2G46620, SBT5.4, AT4G26630, AT4G03140, NSF, AT1G08800, AT3G18770, AT4G28330, AT1G32280, TPPB, PSRP3/1, AT2G25790, AT3G24460, AT2G26720, AT4G39760, AT5MAT, AT1G36150, AT4G01170,
AT3G57200, HVA22E, BMY2, AT4G12670, CLE41, AT5G57035, AT4G39530, BGAL7, AT3G22220, AT3G48660, AT5G58900, AT3G09510, AT3G10526, AT1G43666, XPO1A, AT2G41178, AT3G46360, MTO1, AtHB23, AT1G75070, AT4G39900, KNAT1, AT5G54165, AT1G11060, AT5G47300,
AT3G12730, GLR5, AT4G32080, GDI1, AT3G22730, GGPS2, AT2G28270, AT4G22110, AT3G13700, NSH5, AT5G37560, AT1G30080, AT3G23850, AT1G65200, EME1B, DER1, AT4G16640, RLK, AT2G32240, AT4G23740, AT5G15010, AT1G08315, AT3G02220, AT3G27390, AT1G33320,
AT3G24615, TSF, AT4G08345, ZFP10, AT3G32980, EXO70E1, AT2G16940, CLASP, WRKY71, AT1G61930, AT1G65900, AT5G07420, PBB1, DRD1, AT5G35695, AT3G23320, AT5G35180, AT5G44010, AT5G47620, AT2G26600, AT1G10682, TBL34, AT4G29780, AT1G76600, AT4G16380,
AT2G42885, DCP1, AT1G50070, AT4G21895, AT3G51990, LCR, OPT8, AT4G31430, AT3G03410, LTP6, ABCC10, AT2G37670, AT5G38370, VAMP726, AT4G28770, LEA3, AT2G16240, AT2G31005, TET15, EMB3011, NDL1, GSA1, AT5G02540, AT4G10210, AT2G27980,
AT4G25320, LOH2, SRF7, AT5G03710, LPR1, AT3G22580, AT3G02125, AT5G15680, AT5G03110, AT2G03560, NAC001, AT3G13686, AT3G13580, COPT3, CYCP4;3, LBD21, AT4G36590, AT5G08450, AT5G52730, IQD14, AT5G38690, RHD6, AT3G28660, AT1G76460, AT1G22470,
AT3G27900, AT3G46860, EMB3127, AT5G38200, AT5G12236, AT3G50337, AT5G53900, emb1129, AT3G24450, AT1G67390, NAC083, PIP1A, AT4G13955, NAC082, WCRKC1, AT4G00752, AT1G35210, SAC51, LBD20, UBC27, AT3G11960, CSDP1, RTFL4, CDA1, AT5G45630,
AT5G15710, AT2G29030, AT1G63580, GBF2, CRF12, EIR1, NPG1, AT5G27750, AT1G65985, AT5G39730, EXPA10, AGL92, AT1G62225, AT3G16370, AT1G67150, AT1G47810, AT1G29310, AT1G64470, AT4G18950, AT3G04050, AT5G14290, AT3G61180, WOX8, AT3G27884, AT3G25150,
AT1G47940, SDE3, ENODL13, AT3G25750, DREB1A, AT1G09390, CRK4, AT4G31340, EGL3, ZW2, AT5G09755, SERAT2;1, AT1G26890, AT1G27200, AT2G16955, AT4G22230, PKT4, AT3G45840, AT4G17765, GSL12, AT1G59550, AT1G01170, AT3G04190, SUT2, AT3G48070,
MIR407, AT1G58150, AT3G44690, SUVH2, AT3G57450, AT3G45955, KP1, NAS4, AT1G05540, AT5G20840, EDR1, AT5G38730, ABCB11, LOG2, DRB2, ATHB-15, ARL, AT3G26910, AT3G44160, AT5G59055, AT3G59650, AT1G28815, AT3G19430, AT3G62110, CCB4,
BHLH100, OEP37, AT2G33630, AT4G13160, NAC064, AT3G06090, MIOX2, AT1G71360, HYL1, ACS8, AT5G22590, ENODL20, AT3G12012, AT3G60690, AT4G22610, NRT2.5, CSLC04, AT5G23430, EXPA9, AT1G13360, AT2G27650, AT3G45580, AT5G55410, AT1G80245, PGL34,
AT3G28950, AT5G17350, CORI3, AT1G61160, AT3G54270, UMAMIT38, AT5G10190, AT2G41060, MES18, IPK1, AT5G10650, WRKY40, AT1G63210, DFL1, AT4G37432, LCR59, AT2G42760, PIF3, AT4G25585, ASN3, LCBK1, SRF6, AT5G21060, AT5G48270, KNATM,
AGL16, PAP12, AT1G63190, AT3G26020, XTH17, CSN6A, AT3G48120, AT5G65590, AP19, AT4G11100, AT5G15910, IDD11, AT3G25700, EDA35, AT3G62640, MAP3KA, AT3G59240, IDL4, LBD40, TT5, NAC1, AT3G50650, AT5G62620, G6PD1, YUC2,
AT1G03022, AT5G18400, AT4G29690, AT3G11800, AT2G40815, AT3G29230, AT4G15953, bHLH34, AT5G17270, AT5G01120, CRF11, AT5G60470, AT1G77830, AT5G63640, TKI1, AT3G05685, EOL1, AT1G65870, AT1G79150, AT2G24880, ASY1, CIPK4, IRX1, sks7, AT3G24068,
AT2G28660, AT3G30345, AT1G75710, AT1G15130, AT5G45960, AT3G11385, PLDDELTA, AT1G73200, CYP71B20, GGH3, CYP76C7, MPPalpha, ABCB1, BLH4, AT5G17570, GLIP1, CPL5, AT4G01410, AT4G25770, AT5G39960, AT1G03810, EXO70E2, AT2G18210, AT5G65470, EML4,
AT2G38480, SCRL13, AT3G15470, AT5G16160, AT3G58590, ORP2A, INT2, MKK5, AT1G73770, AT5G06740, AT1G54095, AT5G37590, AT3G11680, AT2G44578, AT1G35365, AT1G20823, HFR1, MYB36, AT4G00610, AT2G37530, AT2G19160, AT2G38610, AT4G25940, AT4G21500, AT1G26761,
AT1G21090, PDF2, HON5, AT1G27240, CLE4, AT3G56810, AT5G54531, TRM26, AT5G59662, AT3G10080, OFP11, AT1G02965, AT3G51230, bZIP52, AT2G36110, SEN2, SESA4, GLE1, AT2G01023, BOR1, AT3G42860, MLP34, NGA4, AT3G28870, OXP1,
BSMT1, AT2G10921, delta-ADR, ABCC1, AT4G02940, AT1G52320, AT2G46040, AT3G01740, HDK, AT5G40340, AT1G48190, OEP80, AT2G14760, AT2G42660, MPK2, AT3G02740, AT1G29100, AT5G20050, AT4G02690, AT4G10220, AT2G40560, AT3G60700, PHS1, AT1G12590, AT5G53780,
AT1G47730, AT3G28200, PAO4, AT4G26385, AT2G27535, AT5G18230, AT1G66460, CHIA, AT2G25780, TPR3, LCR20, OS9, AT2G20210, AT1G19960, AT2G35280, RHD1, AT3G11591, AT5G16040, AT1G44030, AT1G74490, ABCC14, AT5G06700, AT1G28375, AT5G13917, AT3G15960,
AT1G10390, LPLAT2, ABCG7, GRP5, AT5G60805, AT3G10116, SPP1, AT5G50830, WLIM2a, APEM9, AT5G25310, IBR5, VDAC3, AT3G49520, AT5G47060, AT3G51750, RAD51, AT1G62030, AT5G65575, TSD2, AT1G69760, AT5G52740, AT1G54950, MYB122, AT1G71810,
AT1G52780, AT1G72880, UVR3, AT3G27180, 2-Cys Prx B, AT3G24250, MIR167d, AT5G57400, GRF1, SBT3.12, NHL25, AT1G19200, IAA30, AT2G46630, AT1G22060, BCA6, SCL13, AT5G02430, GIP1, AT3G09140, AT1G11740, UEV1D-4, AIR9, AT1G53050, AT2G35260,
AT1G11380, INT4, AT1G19396, AT4G28780, CYCB1;4, AT2G31218, AT1G71520, AT4G33985, AT1G64140, AT1G66320, AT2G22145, AT1G80320, AR192, GSTU27, PRA1.F4, AT1G27565, RGP2, GPAT4, AT4G10510, AT5G57820, AT5G38030, LCR38, OMR1, TRFL10, PRA7,
AT3G09830, CuAO1, AT4G17700, AT1G58245, RWA1, AT1G73885, AT5G27530, AT4G04940, AT4G13230, CYP81D2, AT4G01650, FH8, AT3G49830, TTL3, AT3G09975, ACI1, AT3G51636, PIRL1, MNP, GLTP2, AGP1, NS1, AT2G14835, AT1G48060, AT2G34730,
VAB3, scpl5, NUA, FLS5, cPT5, UBP19, AT5G65880, AT1G18130, AT5G41992, AT5G57123, AT3G26860, AT1G14048, ERF8, SERK5, CLE8, VSR1, EXO70G1, AT1G56460, AT3G26100, PDIL1-2, AT3G22057, AT1G31940, CSLB01, AT1G02074, AIRP1,
AST56, AT2G01300, AT5G17830, AT2G42910, EXO70H5, RFO1, AT2G40820, SMB, AT1G08870, IAA7, NF-YA3, AT4G32440, AT5G28150, AT5G04020, ARI12, AT1G77145, AGP16, NAP1;1, HR4, AT3G12915, AT5G42010, AT4G18150, AT3G12010, PLL4, AT2G45820,
TPX2, AT1G62780, AT4G00290, AT4G25600, AT3G61290, DES1, AT5G45360, AT4G14200, AT4G17790, PPT1, AT3G10820, AT1G30016, AT1G11360, AT1G51990, AT1G68140, AT4G15740, AT3G28520, AT1G35461, AT2G38905, AT3G29630, 4CL1, AT1G22000, NQR, AT2G17650, AT1G49290,
AT1G14640, SULTR2;1, AT5G09340, AT3G28700, AT5G53090, NACA2, AT1G32740, ERD14, PPCK2, UGT71C3, AT3G61118, AR401, PIP2;4, AT1G61330, TIM9, AT4G39050, AT5G22020, PRA1.G2, AT4G25390, PSKR1, AT3G04920, EFE, AT4G18335, PAR1, AT1G25320,
PPD1, AT4G15730, BPEp, PDH-E1 BETA, AT1G55270, AT2G18560, AT2G36700, ARI9, AT2G02700, AT1G80780, AT4G36510, AT1G23201, GA2OX8, AT4G22580, AT2G34200, AT4G23120, CYP710A4, AT3G52620, AT2G32795, RDR1, AT4G10620, EDD1, OTP82, AT5G04460, AT5G26700,
AT3G58250, APL3, AT3G22968, AT5G65180, AT1G26190, AT3G06778, AT1G12500, AT5G40590, AT5G60460, AT1G48660, AT1G54650, AT1G69710, AT3G61300, SK21, AT5G36980, AT3G43120, AT4G39670, AT3G46600, IMPA-1, AT5G51105, PI-4KBETA1, SAH7, DME, AT2G37120, ARAD1,
AT1G47920, AT4G30670, AT3G23171, ACT1, GSTU26, NUDX27, AT5G43420, AT1G67890, AT3G07820, AT3G19100, ATRER1A, AT3G51057, AT5G45530, AT5G02940, HA2, CYP71B8, PTR3, PKR2, AT4G37880, RIC1, AT5G46910, AT5G01710, ARP7, AT5G48140, AT1G79090,
AT1G12665, AT3G23760, AT2G44030, AT1G50060, AT5G52530, AT3G15570, AT1G56050, ACA8, CYP82C4, AT5G23710, AT1G07970, AT5G65480, AT4G01455, AT4G28000, ST4B, AT4G28650, GEX3, AT1G73860, ADL6, CML23, AT3G28630, LSU1, AT1G45545, AT4G38650, AT3G03773,
PGL5, LAC3, AT4G37210, AT1G06640, AT4G08170, AT1G52470, AT3G30845, HAM2, AT1G52550, AT3G22072, AT1G02060, AT5G40450, AT2G47660, AT2G39440, UMAMIT6, IWS2, CYP81D3, AT2G17850, AT2G35430, RLP31, GTG1, AT5G37920, AT5G24010, BSK1, AT3G20800,
AT5G25430, AT3G51980, RBP31, AT3G24640, RLP15, AT3G29180, bZIP42, TED3, CYP86A7, AT3G44140, AT3G28830, AT5G20450, ARR9, Hsp81.4, AT5G42680, AT1G28600, AT1G48820, PP2-B4, iqd2, AT1G11655, AT2G19410, AT4G18425, RALFL7, GPAT1, AT2G26500,
HTB11, AT5G23700, PIP5K5, AT1G73110, AT4G10060, AT5G15430, AT2G10608, AT5G51950, AT1G02540, AT5G53940, RABH1c, AT1G27008, UCNL, AT4G21445, RAC2, RLP39, SDG25, DPMS2, AT3G14830, AT1G22600, AT5G45500, AT1G20735, MHK, BR6OX2, ATMAP4K ALPHA1,
EXO70D3, DEG9, AT2G43500, AT5G64780, AT3G44430, MUR4, AT1G66540, SGP2, AT5G63620, AT5G51670, AT2G33190, AT1G54930, GSTF11, PDIL1-5, LCR28, HO4, ETR2, AT5G11650, AT5G24230, TIC, ATR2, RABA5d, AT2G32275, AT2G15555, AT3G60580,
AT4G26470, AT3G29152, SPC98, AT2G13430, EML1, AT5G17950, COR314-TM2, AT1G52618, EMB2453, TRM10, ASG2, AT2G27710, AT4G22820, AAP8, AT4G27850, CS26, AT3G56930, AT4G39361, UBC31, AT1G64295, AT5G55100, AT5G01250, AT1G76070, AT2G24060, AT4G38870,
AT3G53820, AT1G04090, AT2G46308, ZF2, E1 ALPHA, RTE1, AT1G73630, HB26, AT2G25420, AT3G59370, AT3G02610, HPR3, RLP45, EMB2745, NPR3, MYB57, PMEPCRA, SQD1, RD21A, AT3G55020, LBD41, AT3G43660, AT5G65650, AT3G24260, MAG1,
RHF2A, AT5G39850, AT1G21528, AT5G18510, CYCA2;3, AT5G40050, AT3G24612, AT3G10595, SARK, AT4G18840, ATL6, AT1G20360, AT3G15640, XTH6, EXPA23, AT3G47010, AT1G17340, AT3G61035, RALFL21, EXO, ERF7, AT4G18340, CTL2, AT5G37900, AT4G12890,
AT1G17080, AT2G28490, AT2G32730, AT5G44450, AT5G19110, NAC058, cwINV6, AT4G36770, AT3G59130, AT3G04485, IPT8, RALFL13, AT5G44286, AT3G01850, AT4G29590, CESA9, AT5G28190, RAN4, AT3G44090, AT2G22890, AT5G53205, TCP14, EXO70D1, IAMT1, AT3G58130,
AT2G25735, GLX2-5, RPS18C, AT5G06050, GA2OX7, PHB6, RTFL19, AT2G47210, AT2G22880, BIN2, AT1G19835, AT1G04360, PNG1, TFL2, AT5G60650, Hop2, SPO11-2, AT3G28790, AT3G20300, TPS5, AT5G42140, AT1G80930, AT1G57980, AT3G53965, AT5G05820,
AT5G45428, AT5G50050, PUM22, AT1G49475, NTF2B, HRGP1, AT1G33020, AT3G05932, AT4G11770, AT2G26692, AT2G41130, AT2G05970, TBL33, AT1G09370, AT3G22410, AT2G47500, AT2G26970, AT4G16765, PLDALPHA1, AT3G11130, AT2G20230, SGS3, CYP718, AT3G46930, AT2G25970,
AT1G64830, GulLO7, AT4G14403, VIM1, AT4G18110, AT5G11090, AT1G24620, AT1G18340, AT3G29034, CCS, AT1G67280, AT1G22180, AT1G52330, AT1G71710, VIP1, IRE1-1, AT2G31690, WAK1, AT1G05970, AT2G26810, AT4G10110, AT4G31895, AT5G63710, DWA2, AT1G71000,
AT5G67455, AT1G12570, AT5G66840, AT3G13140, AT3G27630, MDO1, GA3OX2, RLP9, MYB9, AT3G56590, AT3G30320, AT4G13990, AT2G35070, GLN1.3, TBL4, AT1G11640, AT3G24518, AT2G38420, AT3G49130, EDA40, AT4G39190, AT5G04500, AT2G01460, GATA11, AT5G48570,
AT1G53285, AT5G38940, Haspin, AT4G22460, AT3G49650, AT1G21864, VRN5, AT4G18580, AT5G39470, TCX2, NAS2, AT3G62990, AT5G25360, AT5G44300, CYP71A15, AT2G33175, AT3G26700, AT1G72852, YSL7, AT1G78840, SOS4, ENDO4, AT4G17612, DAD2, AT3G05600,
AT4G01925, AT5G02980, AT5G63900, AT1G73550, AT5G23989, AT1G20240, FAR1, AT5G65925, KCO1, AT5G40645, AT3G24850, AT5G40190, AT2G27200, AT1G66900, AT2G39320, AT4G37440, AT3G62499, ABA4, SEH, XCT, COI1, AT1G56415, ILA, NAC012, AT5G34829,
VDAC2, AT1G44191, AT5G13590, DGK5, AT1G14220, AT1G45403, ABCC12, AT1G50650, AT4G39195, AT4G29033, ACLB-1, AT2G46170, AT2G18490, SRF3, COPT1, PDF1.4, eIF6A, AIL5, ATAF2, PTB3, ROPGEF6, AT3G22010, AT3G60420, AT1G80120, MAN2,
SDG21, AT2G05635, ESE2, RIN4, TCP20, IPT5, AT5G26110, NRPA1, AGG3, AT3G46280, AT1G10380, AT3G26340, AT1G11925, AT5G47970, AT3G59670, WRKY41, GDPD2, CID7, AT5G47900, AT5G50010, bZIP75, AT5G47390, ddf2, CHX21, FUS9,
TUA3, PXN, AT1G69420, PCAP1, AT1G77310, AT3G01322, PUX2, AT2G20560, AT4G27595, MCT2, AT4G17505, AT3G59610, LOX1, RLP53, URH1, AT1G68730, AT1G76480, AT1G72590, AT1G12320, AT1G62420, MYB67, AT1G60913, AT3G30390, CDC45, AT5G54370,
AT4G02480, ILL5, AT1G35420, WNK8, AT4G23970, AT4G25835, AT5G54350, GTL1, MYB1, AT2G04070, CNX2, AT3G62330, AT2G22821, AT3G46400, AT1G20530, AT5G12900, AT1G56220, AT1G19530, AT3G45850, AT4G20210, AT5G43040, AT2G19610, RVE2, FBD1, TIC110,
IPP1, AT1G21730, AT5G26270, TET13, PIP1B, AT5G25050, AT4G24050, AT1G64130, MYB11, AT4G04730, CSI1, DL1D, AT4G18372, LOS1, AT5G60615, MYB79, BCAT7, PPOX, FY, AT2G01480, ASG3, CUL2, AT5G22820, AT3G24060, AT1G75891,
PROT2, AT5G42840, CYP71B19, AT5G52650, AFB2, HB52, AT1G20550, ML4, AT1G33100, AT2G20410, UCP3, SMO1-1, AT1G51645, MTPB1, MEE47, AT1G09710, APL2, AT5G23240, SNC1, VGDH2, AT2G35850, AT3G62360, AT4G23205, AT5G27860, AT3G07810,
ERF10, FLA13, AT1G21920, AT3G27770, AT5G55050, AT3G62350, AT2G46150, AT1G68160, AT1G73510, AT3G10415, AT4G20000, AT5G37650, AT1G16790, COBL2, AT1G54500, BRU6, AT3G15350, AT3G54570, AT5G52130, TBL27, AT5G23390, AT4G08790, AT3G46840, AT4G13450, AMR1,
AT5G03020, ARI15, PANK2, AT1G30130, BRCC36A, AT2G26355, SSI2, AT1G68400, AT5G24500, AT1G01100, AT1G49690, GPAT9, UXS3, AT5G59530, YUC1, AT3G13990, AT3G01513, AT3G56230, AT1G32730, PI4K GAMMA 7, SHA, scpl3, AT4G29700, AT5G28660, TUB9,
AT5G45470, OPT1, AAP3, AT2G41445, AT5G54790, BCE2, EMB1075, DEK1, AT3G25400, AT1G32140, AT4G35410, RTV1, AT3G23350, AT1G09410, CYCA3;4, AT1G22767, AT1G61180, AT4G36370, CAF2, AT3G27610, AT5G37440, AT5G37475, AT4G22470, AT2G44340, AT2G19572,
XYP2, PUM14, AT3G54040, AT2G17442, AT5G63350, WIN2, AT5G54480, AT1G72410, SNRK2.5, AT2G22420, PRK4, AT1G47271, AT3G54310, UBP20, AT1G64300, AT2G40760, ASP3, AT5G39471, AT2G40630, EDS16, AT4G11900, AT1G11120, AT1G08900, SUS4, AT5G59990,
LOS2, AT1G08760, RSH3, AT5G14020, FLA18, AT1G53040, scpl10, AT3G45248, UGT74E2, AT1G03760, ASF1B, SEN1, DOT3, AT4G10150, AT3G43900, MIPS3, AT2G35170, AT3G24070, AT5G41970, AT5G44840, PYR1, AT1G57760, AT1G77525, AT4G26460, RR1,
AT2G42365, AT3G17160, AT4G22870, MSR1, AT1G04230, AT4G08360, AT3G59830, AT4G17690, PIT1, TDP1, NRPD2A, AT3G18170, AT1G80520, KAN, AT3G45243, AT4G13780, AT3G58670, AT3G23020, AT3G19900, AT1G31780, AT1G29620, AT3G03100, AT1G65220, AT3G56540, AT3G23450,
AT1G09245, AT3G25950, NAC3, AT5G17730, AT4G14620, AT5G18130, AT1G18850, AT1G32570, UPM1, CRF1, AT1G60760, AT4G02860, AT3G45242, LON3, VHP2;2, AT3G17580, CID3, AT4G10810, MKP1, LHB1B2, CLE6, AT1G14460, AT2G47670, FLA2, AT2G35637,
AT5G52020, AT3G04750, TL29, KUP9, RNS1, AT3G45080, AT3G05193, CLE18, AT4G33070, LRX2, AT1G55205, AT2G25409, AT5G11460, AT4G17140, AT5G39580, AT4G40085, AT1G15490, TOR, AT5G11770, AT2G19300, BAM1, AT2G39040, AT5G56400, AT5G06280, AT1G53035,
AT2G20400, AT2G16660, AGL86, AT2G07020, AT5G67390, AT2G32360, AT2G43018, AT5G41460, AT5G04160, AT3G14220, ALG10, LSU3, AT5G60720, OZF1, MMZ1, PEPKR1, AT1G02813, AT4G25780, AT2G25770, AT5G63290, AT4G03340, AT3G52565, AT5G07225, AT3G16650, SK16,
AT5G48900, AT3G44820, AT3G62460, AT2G20650, AT2G16290, EIF3B-2, SAL2, RGF1, AT2G28720, MGDC, AT2G28460, PSRP6, ABCG35, AT1G09580, AT1G77460, AT1G19394, AT5G24355, AT2G23171, HSFA1D, AT5G17440, AT5G42000, AT1G66045, APR1, AT1G75530, HMA5,
RTM1, AT5G16220, AT3G60770, NAC090, ELF4-L3, AT3G05130, TPPJ, AT5G42223, AT3G54000, ATR1, SVR1, AT4G31320, AT4G28410, AT3G45110, AT2G38365, TBL8, AT5G05050, AT1G79030, AT2G35200, AT5G14730, RABA5E, AT1G29640, AT1G25260, YSL5, AT4G08670,
RGLG2, AT1G68250, AT5G17850, AT4G02100, PUM15, PRL1, AT5G19960, AT3G01870, SHM6, MIR823, AT4G31408, AT5G51610, AT5G26720, AT3G15940, AT1G06050, AT1G17620, XTH28, AT4G33800, AT5G03406, AT2G32210, IDL5, AT3G01142, AT4G05590, EDA11, UGE5,
TINY2, AT1G05090, AT3G44718, AT5G36000, ABCB23, AT1G12672, VSR3, AT4G15270, AT5G58680, DOF4.3, AT1G26880, AT1G13940, AT4G26650, AT1G17500, AT1G09550, AT5G44260, AT2G01900, SUC2, UGT84B2, LCR34, AT4G21250, AT3G21300, AT5G62720, BBX18, AT3G16160,
AT1G36970, YUC4, XRCC4, AT3G57160, AT2G24205, QUA1, AGL38, AT1G06250, AT1G24220, ARAB-1, LBD9, AT5G10130, AT4G22250, ESC, BR6OX1, UGT71B1, CYCD4;2, AT5G11760, LARP1a, AT1G61750, CNBT1, AT1G17200, SEU, PUCHI, AT4G33620,
AT4G19450, AT5G63460, CLE14, PP2-A8, NHL3, XTH29, EGY1, A/N-InvF, AT1G74088, ACS7, AT2G42425, AT1G34270, XTH33, ERF5, AT3G44020, AT1G75163, AT4G22214, ENODL1, AT3G04020, AT5G52160, AT3G29970, AT1G14210, AT3G51180, AT3G13690, UGE3,
EPF1, AT4G09170, AT1G20795, AT3G59200, AT5G52490, mMDH1, AT4G04960, AT3G47347, AT4G14000, SIP2;1, AT4G18380, AT5G54569, AT3G07600, VRN1, AT3G10300, RABA5b, AT3G12470, HEMA1, AT1G70640, RTFL1, maMYB, TPS14, SCL30A, AT1G44960, CNX1,
AT1G71970, AT3G04560, AT5G44350, KT2/3, AT5G41800, AT3G28990, AT5G61400, GAMT1, AT1G05340, AT5G67170, UNE10, AT1G75166, SRO5, AT5G18550, MYB70, MGT10, AT4G38200, INP1, LHCB2.2, AT5G50170, ATBCAT-5, AT5G35230, AT5G46325, SCRL27, ELF5A-3,
CYP94D1, AT4G35985, WRKY30, AT4G08691, NAC045, GA20OX3, AT1G62863, AT3G28410, AT5G40710, AT4G07390, BON3, AT4G24330, AT5G41450, AT4G32130, YSL4, EXPB2, AT3G51400, AT5G50900, AT4G28085, AT5G52070, BUB3.2, SHM1, AT3G05727, OCT4, IRX15,
AT3G50150, GUS3, CTF2B, AT3G13670, VPS15, A/N-InvC, UNE12, LCR60, AT1G03960, AT3G27825, AT3G01326, AT5G05650, BME3, AT5G44590, AT4G23110, AT5G05530, MIR773a, CCS52A2, AT5G46220, AT3G42180, AT3G17250, ELIP1, MAP70-2, AT4G17245, BEN1,
Fes1C, AT1G30830, AT5G15060, AT1G56690, AT5G64480, TBL25, AT5G60730, AT5G55780, ARO1, AT3G51070, SFR6, LHT7, SUVH6, HMA2, HMGS, UTR6, RAB8C, AT3G27490, AT4G15620, ARA1, ADPG1, AT4G18180, SAP10, AT4G29630, AT4G29640,
GAUT6, AT1G04150, AT5G05250, RBX1, AT1G66420, PUB17, SBH2, AT3G12930, AT3G24465, AT4G16745, WSIP2, AT1G64150, SWN, AT3G51100, AT5G19900, AT2G18010, ACT12, AT3G30200, PATL1, SON1, AT2G23780, AT2G19460, AT1G05925, AT4G23520, AT2G24580,
AT5G47980, AT3G56890, ATB' ALPHA, AT3G48237, AT1G77810, MYB64, AT5G54410, RSL4, LRL1, NIP2, AT3G04440, AT1G64235, AT3G19690, CID10, AT1G27030, AT1G43580, FOLB1, AT3G22345, AT2G02870, AT4G15450, BEH2, AT1G03620, AT1G45150, BLOS1, AT1G29670,
AT1G51120, AT1G53250, MIR173, ECT11, AT3G53360, BGAL1, AT5G28750, AT3G48450, AT5G03400, AT5G52840, CEP2, AT1G18900, AT5G22608, AT4G04460, FIM5, AT3G16180, AT1G49730, GAUT9, TT16, AT2G24330, AT1G61667, AT4G36640, FEZ, AT5G04550, MES16,
AT3G43960, NUDX25, AT4G19950, bHLH104, AT3G09380, AT2G04515, AT5G51580, AT5G23650, AT4G14305, TRY, UTR1, AT1G66920, AT2G16676, ARPC1B, AT5G06520, NF-YC8, AT3G27025, CYP72A9, AT5G41350, CMT2, MSR2, AT1G36730, GS2, LCR17, AT1G05290,
LGT5, CP5, RLP51, SULTR4;1, MC3, AT4G23860, AT4G07515, AT5G27810, AT5G64870, AT1G49310, CLE11, AT5G41620, GH9B10, AT2G17680, CPSF160, GulLO2, AT1G78140, AT3G53342, NdhS, KAS III, AT2G38780, AT3G45935, MAKR6, AT4G15750, AT2G01667,
AT2G03240, AT5G50370, AT5G27870, AT4G15700, AT5G59100, AT2G03230, PEN3, AT5G51000, AT4G11970, AT5G03930, AT5G20820, TT1, AT2G42650, CIPK8, AT1G72070, AT5G59060, AT3G49220, CAX1, AT2G24530, AT4G08025, AGL21, AT1G13190, AT4G30680, AT5G41170, ROPGAP3,
AT2G43371, AT3G22421, RPA, CLPS3, ABCG18, GA20OX1, WRKY21, AT1G72580, AT1G68220, AT4G26370, WPP2, AT1G26773, PPC4, AT1G29320, CRU2, AT5G57300, AT5G37750, AT5G08570, HAT22, DRM1, CYCD1;1, MIR857, BAM7, BNQ2, AT4G19410,
AT3G11370, GLL22, AT5G41630, GLX2-4, TRP1, SCPL27, AT1G29090, BFN1, AT1G24010, AT3G25727, ZF1, EXPA2, ZIP3, AT2G43610, NMD3, AT3G15680, AT5G15420, IGPD, AT4G26340, AT3G45245, AT5G24206, ENT6, AT4G26120, SEH1H, AT5G03345,
DLAH, AT3G59052, AT3G24508, AT2G35290, AT1G17940, AT2G46640, MYB60, AT1G23910, sks5, AT1G20310, AT4G26790, AT5G28720, NRT2.2, AT2G14500, DEG12, AT5G44578, AT3G13560, PEN1, AT5G48700, AT1G14455, AT3G12850, AT3G56820, AT4G19670, LSM3A, AT1G20250,
AT2G16620, PAD3, MTM1, AT1G47780, PP2C52, AT5G56240, PIPK10, AT2G25800, DL1B, AT4G35165, AT2G25910, AT2G19400, WRKY10, AT3G44171, AT1G76350, AT3G14190, RRC1, AT3G06200, CHX2, CYP71B9, LHCB4.1, AT2G31902, POR C, AT1G01240, AT2G26360,
AT1G78476, AT2G16380, SYP21, AT3G55430, LEC1, AT4G21215, VTC4, CCR2, AT2G35658, HAI1, GRIK1, AT1G52910, ARFB1A, AT3G44713, AT1G26240, AT1G04200, VSR2, AHP4, ACR1, PSKR2, AT4G20820, BXL2, AT2G24950, AT4G06701, HINT3,
UGD3, AT2G18420, VPS11, AT4G32820, LHCB3, AT5G45560, AT5G43260, PAG1, AT3G47680, AT1G48230, AT4G18260, SDR2, AT2G18690, AT1G20405, AT3G11860, AT5G48465, BGLU22, AT4G18650, AT4G11180, AT5G35753, AT1G33780, AT2G47200, MAF1, AT1G13630, AT3G26470,
AT5G08240, BOR5, AT1G62301, RPL21C, AT1G50100, YSL3, AT2G03370, AT4G36980, AT4G10050, AT1G50220, AT3G15530, AT4G24204, AT3G12460, AT1G20880, BHLH101, AT4G19870, DFR, AT5G48515, AT1G58230, AT5G42320, AT2G39865, ZIF1, STN7, AT1G17820, AT5G12060,
AT1G77746, AT2G26110, AT2G44940, AT3G24840, TFL1, DJ1F, FH4, AT5G44020, AT4G12140, STP4, FLDH, AT1G57690, AT1G19340, AT5G33280, HDS, AGP24, A/N-InvB, GRP9, MYB24, SGR5, AT3G61170, AT1G33440, CRR4, AT3G53400, MIR390a,
PHT4;6, AT1G16670, AT2G42390, AT5G41614, AT2G15780, SBP3, AT5G42765, HDA7, CYP72C1, AT5G28465, ROT3, AT1G19450, AT5G56850, AT3G05860, AT2G29340, FTM1, AT1G72350, AT5G59670, AT5G49260, AT3G06330, AT4G05475, AT3G16710, AT5G60142, PUM20, AT5G57391,
CM1, ACS10, LAF1, AT4G24026, PDLP7, VSR4, CYCD3;3, AT5G08315, AT5G19210, AT5G60250, AT3G30247, AT4G32380, AT3G57210, AT1G45231, AT1G14260, AT1G29540, KCS20, AT3G04010, MIR399a, AT1G65240, AT1G09510, AT4G32190, AT4G04985, AT3G57070, GLC,
AT3G13650, AT2G38680, AT3G43180, AT1G69060, AT3G59765, AT1G64360, AT4G32480, AT5G48980, AT3G23690, ABCG17, LCR47, AT5G37030, BAG5, AT1G12340, AT5G60310, AT1G61660, AT2G28220, GH9B12, AT3G25940, AT1G74870, AT5G19030, c-NAD-MDH3, CYP706A7, BBX29, AT2G34930,
AT4G04320, AT5G48110, AT1G65830, AT4G00390, AT4G02180, AT4G19160, mtACP3, AT4G25410, AT5G10770, AAE16, AT4G17240, VGT1, AT5G10420, GTB1, AT1G77330, AT1G69890, PEX10, ABCB7, BETA-TIP, AT3G04480, AT1G11185, AT5G55040, AT3G18952, RTFL15, BAM4,
AT5G62280, NRS/ER, AT2G22530, AT1G68070, AT1G51210, BGLU32, AT4G31875, CKX2, AT2G39870, TCP11, AT4G14622, NS2, NAS3, AT5G28180, AT3G56900, AT2G19010, AT5G16300, AT4G10790, AT4G38860, AT2G37130, SULTR4;2, AT3G26240, TBL37, HL, AT5G35370,
ACC2, PCFS4, AT1G34770, AT5G38005, AT1G04000, AT1G63570, GTE4, PAH2, AT3G09990, AT2G28410, MAPKKK15, FAP1, WRKY49, ALDH10A9, AT1G14230, AT3G51290, AGO9, AT3G23160, AT2G46000, AT5G28830, AT4G32378, KRP2, AT5G43535, AT1G34440, AT2G43260,
AT5G06970, DEL2, AT5G63700, AT5G08320, SLOMO, AT5G23640, CKX5, AT1G58280, AT1G51200, BRH1, ANNAT4, PDE149, AT2G30090, CLE40, FIS2, AT1G05370, B73, AT2G04115, AT1G30470, AT4G31470, AT2G13363, UMAMIT28, AT2G36280, AT4G08151, AT1G11010,
AT3G10035, AT4G33910, MEE27, AT1G13840, AT5G43830, EMB1895, AT1G21060, AT4G08455, AT3G03770, RAB7A, AT5G37610, ROC2, AT3G11870, AT5G39865, AT3G03776, AT1G78820, AT1G31790, AT1G16520, P5CS2, AT4G19925, AT4G12100, ERF13, AT2G04740, RPL12-A, BBX21,
AT3G28810, AT5G25280, AT5G65535, AT4G22940, SMAP1, AT1G21380, AT1G44820, AT3G27090, AT4G12490, AT4G31790, BSL3, GTE8, ACA.l, AT2G19090, AT5G65540, AT5G64220, CRK42, AT3G17940, AT4G32240, mMDH2, TIM, STI, AT5G19350, AT1G68360, CYP707A3,
PSBR, DCP5-L, AT2G37930, LysoPL2, AT3G10780, AT2G39300, AT5G66370, XTH4, AT2G17050, SIGF, AT1G47278, ZW18, AT5G59350, GALS3, NAC050, AT5G44894, AT2G41910, PIP3, AT4G19250, AT3G61560, AT5G63300, ADH1, ROT4, LARP1c, AT3G51410,
CSLG3, AT2G30615, AT1G67875, MC6, AT5G38300, AT5G37320, VSR7, AT3G27290, AT4G12545, AT4G01920, AT4G33170, AT4G08850, AT2G24693, AT1G64840, RLK4, BIO1, RPN12b, AT1G74780, AT1G04900, AT2G34890, AT3G48640, AT4G20320, AT5G27340, AT3G06600, SCRL4,
AT4G18395, AT1G51230, AT4G37020, AT1G60580, PHP, AT1G78200, RALFL19, AT1G35400, AT5G17010, AT2G03810, AT4G33740, WIT2, HSFA8, AT2G02910, EIN3, CTR1, AT3G24780, AT5G35120, TBL12, AT5G66220, KNU, AT3G43402, SRFR1, AT1G21200, AT3G62260,
CCP2, SCRL26, AT3G12775, AT2G15320, ABCI18, AT4G13060, TRM34, SCRL19, AT4G04760, AT5G64320, ABCG12, SCN1, AT3G32904, AT1G11550, AT4G39040, ARI5, VSR6, AT3G16210, AT1G64583, AT3G54100, AT5G40150, AT5G52760, HSL2, AT5G57670, AT5G52580,
BGLU3, AT1G24430, AT5G43930, PUT5, AT2G36540, AT3G55760, AT3G55795, AT1G58400, AT5G18840, AT1G18550, COQ3, EXO70C1, EXO70A1, DXR, MRH6, AT5G46190, UBC37, AT2G16040, AT1G10350, AT2G17110, SPS1F, APS1, AT1G57780, WRKY54, RAD52-2,
AT3G30730, AT4G32470, LGT8, MYB111, AT3G10320, AT4G28360, AT1G51330, FTRA2, PCN, AT3G19010, TS1, AT5G40800, AT5G41290, AT5G65320, LpxD1, RGXT1, ADAP, AT1G06645, AT4G34975, SKS6, AT5G44568, AT3G01930, AT3G24530, AAP2, ckl5,
AT5G59732, AMT1;3, AT1G30050, AT2G31425, ORP1D, AT3G25099, AT3G60480, AT2G17787, FMA, IOS1, AT5G01300, AT1G72530, AT2G04300, AT3G27110, AT3G28650, UK/UPRT1, AT1G66000, AT1G70040, EXPA18, AT3G44870, MYB98, AT2G24870, AT5G38378, PGSIP7, AT3G15490,
AT1G12020, BGLU21, ACA7, AT5G17130, AT5G63440, Prx37, PRR2, NF-YC11, BT3, AT3G47940, RIE1, AT5G64910, AT5G44540, AT5G19175, AT5G48960, CCR3, EMB1025, AT2G31550, QWRF8, DGK2, SDH2-1, GT2, THE1, AT3G15250, AT1G24030,
MYB94, AT4G17210, MIR406, LAX3, APS2, AXR3, SMG7, AT2G32150, AT2G30766, TPS8, AT3G07320, SWEET8, AT1G80940, AT1G07210, AATP1, ATSK12, AT1G28135, AT1G09794, FUC95A, AT4G26540, UGT72E3, AT2G47550, MYB45, EMB2765, PUB39,
Cand2, ML2, AT5G02640, AT1G54640, AT5G37620, AT1G63560, PLE, DND1, AT3G28940, AT5G43710, ESL1, AT4G13360, AT1G58220, NRP2, AT1G61670, REV, SCPL45, AT4G08876, AT4G14746, AT5G05113, AT5G23212, AT1G61310, PI, AT5G03220, BON1,
AT1G03660, AT1G64920, AT5G16700, AT5G44973, IQD31, AT2G37362, APR2, SPX4, HB28, PAPS3, AT4G32460, AT5G43920, AT2G32340, AT1G65720, AT2G23680, AT4G15060, UGT71B5, AT3G55180, AT1G52810, AT1G79300, AT5G18407, AT3G25080, AT4G21910, AT2G01690, AT4G24340,
AT5G43540, STY8, AT1G52460, CVP2, GSH1, LLG1, MAC3B, TRM4, AT2G41730, AT1G34380, AT3G51090, UGT75B2, LGT9, At17.1, AT1G70080, AT4G10530, AT3G08490, AT3G10185, WES1, ARFA1D, AT5G66230, AT3G13594, AT1G61270, AT5G51560, AT5G61970,
AT2G19360, AGD9, PME1, AT3G02890, AT2G31420, ECT5, AT3G28570, AT2G23910, AT4G11310, PSK3, AT5G35100, NET4A, AT3G48240, AT5G46960, AT5G65440, VIM2, ASE3, WRKY39, NAF1, AT3G60810, AT1G68470, PAL2, AT4G09620, ANN6, AT3G52580,
AT5G60390, AT3G49200, AT4G13505, PTP1, MAKR3, NUC-L1, AT2G47330, PGI1, GLP5, RTNLB3, AT2G04675, AT3G60780, SCD1, AT2G17990, AT2G29800, AT3G59890, PAO5, UMAMIT32, AT1G70518, AT1G34020, AT2G18070, GATL5, AT3G48510, AT5G10560, EDF3,
AT3G59430, AT5G11130, CYP86A4, AT1G11112, AT1G50140, ADR1, AT4G31930, AT2G30890, AT3G24216, TOP1ALPHA, AT3G11310, AT1G12310, AT5G43560, DWA1, AT3G24513, CHLI2, AT5G28491, AT4G30060, SPP, SDG35, CML43, LCR42, CPK30, ATCSA-1, CPK6,
AT3G05975, AT2G05642, RMR1, AT1G05562, AT5G19590, RKL1, EIF3A, AT5G63250, Plsp2A, AT2G40004, AT5G15740, CYP96A8, AT3G51930, AT1G28240, AT1G62070, AT5G67245, AT2G28680, AT1G53010, AUG4, AT5G19270, AT3G29300, AGL48, AT3G44230, AT4G29440, FANCM,
AT3G30841, SRO1, GH9B17, AT5G15265, AT3G03420, AT4G23730, AT1G03743, AT4G25170, AT5G45475, ALDH11A3, AAR3, AT1G11700, LOG8, WRKY15, AT2G43240, SS1, AT1G71140, CMPG2, CID5, AT5G65340, AT4G22750, AT1G64870, AT1G30090, ARA6, AT1G23220,
LCR30, AT1G07705, AT2G17300, RMA1, ICDH, AT1G48430, AT1G62020, AT1G22403, AT5G06980, SCRL12, AT3G15670, AT1G22190, AT3G61200, AT3G16780, AT4G14990, AT2G47610, MIR169e, AT2G19980, AT2G12875, AT5G18500, AT5G40060, AT1G35220, TIC55-II, AT3G50120, IAA33

Regulon: AtHB23 binding targets
Family: ZFHD
Product: homeobox protein 23
GEO sample: GSM1925737
